TG(20:3n6/18:4(6Z,9Z,12Z,15Z)/20:4(5Z,8Z,11Z,14Z))
Homo sapiens, Harmonizome dataset HMDB Metabolites of Enzymes

Link: http://www.hmdb.ca/metabolites/HMDB53942
Set type: metabolite
Association: protein-metabolite associations by manual literature curation
Measurement: association by literature curation

Genes (34):
- APOA1 (apolipoprotein A1)
- APOA4 (apolipoprotein A4)
- APOA5 (apolipoprotein A5)
- APOB (apolipoprotein B)
- APOC3 (apolipoprotein C3)
- APOE (apolipoprotein E)
- CD36 (CD36 molecule (CD36 blood group))
- CEL (carboxyl ester lipase)
- CES1 (carboxylesterase 1)
- CETP (cholesteryl ester transfer protein)
- CPT1A (carnitine palmitoyltransferase 1A)
- CPT1B (carnitine palmitoyltransferase 1B)
- CPT2 (carnitine palmitoyltransferase 2)
- DGAT1 (diacylglycerol O-acyltransferase 1)
- DGAT2 (diacylglycerol O-acyltransferase 2)
- LIPA (lipase A, lysosomal acid type)
- LIPC (lipase C, hepatic type)
- LIPE (lipase E, hormone sensitive type)
- LIPF (lipase F, gastric type)
- LIPG (lipase G, endothelial type)
- LPL (lipoprotein lipase)
- MGLL (monoglyceride lipase)
- MOGAT1 (monoacylglycerol O-acyltransferase 1)
- MOGAT2 (monoacylglycerol O-acyltransferase 2)
- MOGAT3 (monoacylglycerol O-acyltransferase 3)
- MTTP (microsomal triglyceride transfer protein)
- P4HB (prolyl 4-hydroxylase subunit beta)
- PLB1 (phospholipase B1)
- PNLIP (pancreatic lipase)
- PNLIPRP1 (pancreatic lipase related protein 1)
- PNLIPRP2 (pancreatic lipase related protein 2 (gene/pseudogene))
- PNPLA3 (patatin like domain 3, 1-acylglycerol-3-phosphate O-acyltransferase)
- PNPLA4 (patatin like domain 4, phospholipase and triacylglycerol lipase)
- SLC27A1 (solute carrier family 27 member 1)
